Gene set: iron ion homeostasis (GO:0055072)
Species: Caenorhabditis elegans
Database: WormEnrichr library GO Biological Process AutoRIF
Set type: genes linked to the term through PubMed papers that mention both

Genes (10):
egl-9, F21D5.3, fpn-1.1, hsp-16.2, hsp-60, prdx-2, skn-1, smf-1, smf-2, sod-1
